Organism: Danio rerio
Source: Gene Ontology annotations
Aspect: biological process
Evidence codes: IBA biological aspect of ancestor; ISS sequence or structural similarity

Genes annotated directly (3):
- slc30a5 (solute carrier family 30 member 5): involved in, ISS; IBA
- slc30a6 (solute carrier family 30 member 6): involved in, ISS
- slc30a7 (solute carrier family 30 member 7): involved in, ISS; IBA

GO term: zinc ion import into Golgi lumen
The directed import of zinc(2+) from the cytosol across the Golgi membrane into the Golgi lumen.
Identifier: GO:1904257
Synonyms: cytosol to Golgi apparatus zinc transport; zinc II ion import across Golgi membrane; zinc ion import across Golgi membrane; zinc ion import into Golgi apparatus; zinc(2+) import across Golgi membrane
Parent terms: is a zinc ion import into organelle; is a cytosol to Golgi apparatus transport
